Organism: Homo sapiens
Source: DisGeNET, all sources
Class: Neoplastic Process

Score below 0.1, mostly text-mined (15):
- KRT20 (keratin 20)
- LIAT1 (ligand of ATE1)
- ERBB2 (erb-b2 receptor tyrosine kinase 2)
- TP53 (tumor protein p53)
- CEACAM1 (CEA cell adhesion molecule 1)
- CDKN2A (cyclin dependent kinase inhibitor 2A)
- CISH (cytokine inducible SH2 containing protein)
- DES (desmin)
- GATA3 (GATA binding protein 3)
- KRT14 (keratin 14)
- RRM2 (ribonucleotide reductase regulatory subunit M2)
- SOCS1 (suppressor of cytokine signaling 1)
- AMACR (alpha-methylacyl-CoA racemase)
- SFXN1 (sideroflexin 1)
- MIR145 (microRNA 145)

Disease: Transitional cell carcinoma in situ
UMLS: C0334267
